4-hydroxy-3-methoxy-5-polyprenylbenzoate decarboxylase activity
Sus scrofa, Gene Ontology annotations

Catalysis of the reaction: a 4-hydroxy-3-methoxy-5-(all-trans-polyprenyl)benzoate + H+ = a 2-methoxy-6-(all-trans-polyprenyl)phenol + CO2.

Identifier: GO:0120539
Parent terms: is a carboxy-lyase activity
Aspect: molecular function
Evidence codes: IBA biological aspect of ancestor; IEA electronic annotation

Genes annotated directly (1):
- COQ4 (coenzyme Q4): enables, IEA; IBA
